WP_16P12_2_COPY_NUMBER_VARIATION_SYNDROME_520KB
Homo sapiens, MSigDB 2026.2.Hs, WikiPathways

16p12 2 copy number variation syndrome 520kb

Exact source: WP5510

Members (54):
- CALM1 (calmodulin 1)
- CALM2 (calmodulin 2)
- CALM3 (calmodulin 3)
- CDH18 (cadherin 18)
- CDK1 (cyclin dependent kinase 1)
- CDK2 (cyclin dependent kinase 2)
- CDR2 (cerebellar degeneration related protein 2)
- COX5A (cytochrome c oxidase subunit 5A)
- COX7C (cytochrome c oxidase subunit 7C)
- COXFA4 (cytochrome c oxidase associated subunit FA4)
- CYC1 (cytochrome c1)
- EEF2 (eukaryotic translation elongation factor 2)
- EEF2K (eukaryotic elongation factor 2 kinase)
- MAP2K1 (mitogen-activated protein kinase kinase 1)
- MAP2K2 (mitogen-activated protein kinase kinase 2)
- MAPK1 (mitogen-activated protein kinase 1)
- MAPK11 (mitogen-activated protein kinase 11)
- MAPK12 (mitogen-activated protein kinase 12)
- MAPK13 (mitogen-activated protein kinase 13)
- MAPK14 (mitogen-activated protein kinase 14)
- MAPK3 (mitogen-activated protein kinase 3)
- MLST8 (MTOR associated protein MLST8)
- MOSMO (modulator of smoothened)
- MT-CYB (mitochondrially encoded cytochrome b)
- MTOR (mechanistic target of rapamycin kinase)
- NDUFA9 (NADH:ubiquinone oxidoreductase subunit A9)
- NDUFS3 (NADH:ubiquinone oxidoreductase core subunit S3)
- NDUFS8 (NADH:ubiquinone oxidoreductase core subunit S8)
- NDUFV1 (NADH:ubiquinone oxidoreductase core subunit V1)
- PDZD9 (PDZ domain containing 9)
- POLR3E (RNA polymerase III subunit E)
- PRKAA1 (protein kinase AMP-activated catalytic subunit alpha 1)
- PRKAA2 (protein kinase AMP-activated catalytic subunit alpha 2)
- PRKAB1 (protein kinase AMP-activated non-catalytic subunit beta 1)
- PRKAB2 (protein kinase AMP-activated non-catalytic subunit beta 2)
- PRKAG1 (protein kinase AMP-activated non-catalytic subunit gamma 1)
- PRKAG2 (protein kinase AMP-activated non-catalytic subunit gamma 2)
- PRKAG3 (protein kinase AMP-activated non-catalytic subunit gamma 3)
- RAB5IF (RAB5 interacting factor)
- RPS6KA1 (ribosomal protein S6 kinase A1)
- RPS6KB1 (ribosomal protein S6 kinase B1)
- RPTOR (regulatory associated protein of MTOR complex 1)
- SDR42E2 (short chain dehydrogenase/reductase family 42E, member 2)
- TRAP1 (TNF receptor associated protein 1)
- TRPM7 (transient receptor potential cation channel subfamily M member 7)
- UQCR10 (ubiquinol-cytochrome c reductase, complex III subunit X)
- UQCR11 (ubiquinol-cytochrome c reductase, complex III subunit XI)
- UQCRB (ubiquinol-cytochrome c reductase binding protein)
- UQCRC1 (ubiquinol-cytochrome c reductase core protein 1)
- UQCRC2 (ubiquinol-cytochrome c reductase core protein 2)
- UQCRFS1 (ubiquinol-cytochrome c reductase, Rieske iron-sulfur polypeptide 1)
- UQCRH (ubiquinol-cytochrome c reductase hinge protein)
- UQCRQ (ubiquinol-cytochrome c reductase complex III subunit VII)
- VWA3A (von Willebrand factor A domain containing 3A)
